Transcription factor: NR2E1 (nuclear receptor subfamily 2 group E member 1)
Species: Homo sapiens
Database: ChEA3 tissue library, urinary
Content: genes co-expressed with the factor in samples of this tissue

Co-expressed genes (300):
DRC5, RP4-682C21.2, SEC63P1, SSX5, CYCSP52, RP4-592A1.2, SERBP1P3, RPL7P11, THAP12P9, POLR2MP1, PRKAR1AP1, AC012066.1, YWHAEP5, RP11-673E1.3, GRID1, HSP90AB3P, RP11-548K12.1, CDC42P6, HSP90AA5P, OR7A17, PDIA3P1, C10orf53, SSX7, RPL4P4, AC016712.2,
HNRNPA3P6, GPX6, SPATA2P1, RP11-168J18.6, RP11-1109M24.14, FAM180B, HNRNPA3P15, ISCA1P1, NACA3P, DIPK1C, RP11-641C17.1, SLITRK3, CR1L, OR7E162P, CYLC2, RP1-130L23.1, AC125238.2, RPL5P8, CHRNA2, RP11-157L3.11, CTB-52I2.4, PTMAP8, RP11-440K22.1, UBE2D3P2, RP11-480I12.2,
PAQR9, RP3-393P12.1, PDCD6IPP1, FAM133DP, AC009413.2, AC007238.1, RP11-325P15.2, HNRNPA3P1, COX20P2, IMMTP1, RP11-54O7.10, RP11-438L7.3, RAB6D, RPL30P2, CTD-2179L22.1, RP11-85G20.2, HNRNPA1P46, RPL34P33, RP11-467L13.4, FAM216B, KB-1205A7.1, RP6-218J18.2, SERBP1P6, GAPDHP51, AC079305.5,
CTAGE1, EEF1A1P12, KRT8P24, ATP5F1AP7, GOT2P2, ACTG1P17, RPS4XP3, SHISAL2B, CBX3P4, RP11-181C21.4, AC091654.7, RPL4P3, RP11-434I12.5, RPS4XP6, RP11-322A17.1, AC016716.1, VTI1BP1, PGAM1P2, PGK1P2, AC009263.2, HSP90AB7P, EIF3LP3, MEIOSIN, RP11-229A12.2, RP11-829H16.2,
CHCHD3P3, DPH3P1, RPL35P5, UBA52P5, COX6CP16, AFG3L2P1, HSPD1P1, PLA2G7, RP11-524L6.2, RP1-146I3.1, C10orf71, RP11-286H14.4, AL138479.3, SUCLG2P2, HNRNPKP1, RP11-386M24.4, RP11-490K7.1, KASH5, RP1-144F13.4, RP11-110J1.2, RP11-124D2.7, RP13-75G22.1, PAX4, EEF1B2P2, BTF3L4P3,
RP1-136J15.5, TTC4P1, PTGES3P1, HNRNPA3P2, GOLM2P1, TREML2, VWA8P1, EMBP1, RP11-804H8.5, COP1P1, HMGB1P12, AC099535.4, ATP5F1BP1, HSPD1P8, RP3-510O8.3, RP5-837J1.1, VDAC1P2, RP11-129H15.4, UBBP4, RPS17P2, RP11-343B5.1, AC092573.2, RP11-265B8.5, VDAC1P10, COX5BP1,
RP11-555H23.1, TECRP2, RPL7P5, ACTR3P3, SNAP23P1, RP11-369G6.2, RP11-514O12.4, RP11-350E12.5, RP11-92C4.4, RP11-51O6.1, RP11-12A20.7, RP11-481K9.4, RPL24P4, COX6CP10, AC111200.7, RPL7AP66, AC104651.2, EIF2S2P4, RP3-406A7.3, RP11-123M21.2, RPL17P20, ATP5PBP7, RP11-305L7.5, RP4-791C19.1, RPL7AP38,
AC009502.1, RPL17P51, AC002056.3, RP11-795H16.2, NDUFB5P1, CTC-448F2.3, ELL2P1, CTB-85P21.1, RP11-471G13.2, ABHD17AP4, RP1-182O16.1, ST13P18, TOMM20P2, PPP2R2DP1, RP11-214N15.5, NDUFAF4P1, PFN1P1, RP11-956A19.1, TMEM229A, RP11-438O11.1, CTNNA1P1, RP11-313E4.1, CTD-2538A21.1, HMGB3P31, RPL7L1P12,
ALDH7A1P3, EIF3LP2, HNRNPA3P16, BNIP3P1, HSPA1L, SUB1P1, RP11-329A14.2, CHCHD3P1, NUCKS1P1, RP11-396C23.3, HS6ST1P1, ABCD1P5, CTD-2533K21.1, RPL5P29, RP11-567G24.1, SLC31A1P1, AC000077.2, SDHDP2, PEBP1P2, HNRNPH1P2, CBX3P5, AC011242.5, RP11-543B16.2, RP11-137N23.1, BZW1P1,
AC007899.3, RPLP1P11, PTMAP2, RP5-1041C10.3, PA2G4P2, PNKDP1, RANP6, RPS7P11, RP11-1029M24.4, SLC25A5P5, RP11-471J7.1, RP6-29D12.3, AC004854.5, EIF5P1, POTEKP, RPS7P6, RP3-507I15.1, GRK6P1, PHOX2A, RP11-23F23.3, RPL7P57, ANP32BP3, EEF1A1P27, RPL29P24, AC108039.1,
PSMC1P8, RP11-157J24.1, SCB-64M4.1, RPS23P7, EEF1A1P16, HMGB1P30, CTC-756D1.1, WASF4P, EIF4BP7, FTH1P2, AC026271.5, RP11-347H15.2, RP11-472B18.1, RP4-803A2.1, RP11-722G7.1, NPM1P8, AC068137.13, RP11-549B18.3, STK24P1, RBM8B, RP11-161H23.10, HSP90AA6P, RP11-58A17.2, HNRNPA1P43, CTD-2200P10.1,
RP4-800M22.1, CYCSP42, AC104076.2, RP11-166J22.1, RP11-355K23B.1, RP11-252I13.1, RPL36AP6, RP11-126D17.1, NDUFB9P2, RPL18P13, DHX9P1, SLC25A5P8, UBE2HP1, CTB-95D12.1, RP11-1109M24.7, TNPO1P3, CTD-2122P11.1, RP11-344P13.3, PIN4P1, AL596220.1, ARL6IP1P1, LGMNP1, PSMC1P10, ATP6V1E1P1, RP11-488L18.1
